Esophagus_Sabo08_29genes
Homo sapiens, GeneSigDB

Supplementary Table S1: Differentially Expressed Genes in Barrett’s Esophagus with High Grade Dysplasia (HGD) as Compared to Non-dysplastic Epithelium

Tissue: Esophagus
Study organism: Human
Platform: affy_U133_X3P
Source paper: PMID 18927283, TableS11

Genes (29):
- ATP6V1G1 (ATPase H+ transporting V1 subunit G1)
- CALU (calumenin)
- CD209 (CD209 molecule)
- CLN6 (CLN6 transmembrane ER protein)
- FCGBP (Fc gamma binding protein)
- FCGR1BP (Fc gamma receptor Ib, pseudogene)
- FKBP10 (FKBP prolyl isomerase 10)
- FPR1 (formyl peptide receptor 1)
- GFRA4 (GDNF family receptor alpha 4)
- HPCA (hippocalcin)
- HTR7 (5-hydroxytryptamine receptor 7)
- ITGB1BP1 (integrin subunit beta 1 binding protein 1)
- LCN2 (lipocalin 2)
- LILRB2 (leukocyte immunoglobulin like receptor B2)
- LMAN2L (lectin, mannose binding 2 like)
- MALL (mal, T cell differentiation protein like)
- MDC1 (mediator of DNA damage checkpoint 1)
- NRXN1 (neurexin 1)
- PCNX2 (pecanex 2)
- PPFIA3 (PPFI scaffold protein A3)
- PTCRA (pre T cell antigen receptor alpha)
- S100A9 (S100 calcium binding protein A9)
- SIGMAR1 (sigma receptor chaperone 1)
- SYT5 (synaptotagmin 5)
- TFF1 (trefoil factor 1)
- THY1 (Thy-1 cell surface antigen)
- TMCO4 (transmembrane and coiled-coil domains 4)
- TRIM25 (tripartite motif containing 25)
- ZMYM4 (zinc finger MYM-type containing 4)
